microRNA set: regulation of organelle organization (GO:0033043)
Species: Homo sapiens
Database: miEAA, GO Annotations indirect mature

microRNAs (67):
- hsa-miR-10b-5p
- hsa-miR-1236-5p
- hsa-miR-1238-5p
- hsa-miR-1245b-5p
- hsa-miR-1266-5p
- hsa-miR-1295b-3p
- hsa-miR-130a-3p
- hsa-miR-130b-3p
- hsa-miR-132-3p
- hsa-miR-16-5p
- hsa-miR-186-5p
- hsa-miR-1910-3p
- hsa-miR-19a-3p
- hsa-miR-19b-3p
- hsa-miR-200b-3p
- hsa-miR-200c-3p
- hsa-miR-211-3p
- hsa-miR-2682-5p
- hsa-miR-301a-3p
- hsa-miR-301b-3p
- hsa-miR-3121-3p
- hsa-miR-3142
- hsa-miR-34b-5p
- hsa-miR-3616-5p
- hsa-miR-3666
- hsa-miR-369-3p
- hsa-miR-374a-5p
- hsa-miR-374b-5p
- hsa-miR-374c-3p
- hsa-miR-374c-5p
- hsa-miR-3934-3p
- hsa-miR-4270
- hsa-miR-429
- hsa-miR-4295
- hsa-miR-4441
- hsa-miR-4482-3p
- hsa-miR-449c-5p
- hsa-miR-4518
- hsa-miR-454-3p
- hsa-miR-4658
- hsa-miR-4758-5p
- hsa-miR-4765
- hsa-miR-4795-5p
- hsa-miR-519a-3p
- hsa-miR-519b-3p
- hsa-miR-519c-3p
- hsa-miR-548av-5p
- hsa-miR-548k
- hsa-miR-548n
- hsa-miR-5692b
- hsa-miR-5692c
- hsa-miR-573
- hsa-miR-615-3p
- hsa-miR-6511a-5p
- hsa-miR-655-3p
- hsa-miR-6754-5p
- hsa-miR-6768-3p
- hsa-miR-6790-5p
- hsa-miR-6808-5p
- hsa-miR-6854-5p
- hsa-miR-6893-5p
- hsa-miR-7159-3p
- hsa-miR-8054
- hsa-miR-8084
- hsa-miR-873-5p
- hsa-miR-940
- hsa-miR-99b-5p
